Ehlers-Danlos syndrome kyphoscoliotic type 2
Mus musculus, Alliance of Genome Resources disease annotations

An Ehlers-Danlos syndrome that is characterized by severe muscle hypotonia at birth, progressive scoliosis, joint hypermobility, hyperelastic skin, myopathy, sensorineural hearing impairment, and normal pyridinoline excretion in urine and that has material basis in homozygous or compound heterozygous mutation in the FKBP14 gene on chromosome 7p15.

Identifier: DOID:0080735
Synonyms: EDSKMH; EDSKSCL2; Ehlers-Danlos syndrome with progressive kyphoscoliosis, myopathy, and hearing loss
Parent terms: is a autosomal recessive disease; is a muscular disease; is a Ehlers-Danlos syndrome; is a Hearing Loss; is a Kyphoscoliosis
Evidence codes: IEA electronic annotation

Associated genes (1):
- Fkbp14 (FK506 binding protein 14): implicated via orthology, IEA based on FKBP14 (Hsa)
